AT5G52660 binding targets
Arabidopsis thaliana, Plant Cistrome DAP-seq (O'Malley et al. 2016)

Family: MYBrelated
Product: Homeodomain-like superfamily protein
GEO sample: GSM1925521
Assay: DAP-seq on native, methylated leaf genomic DNA
Peaks: 4000
Target rule: peak summit from 1,000 bp upstream to 200 bp downstream of the gene start

Genes with a peak near their start (1616):
A/N-InvC, AAR3, ABCB28, ABCB29, ABCD1, ABCG10, ABCG2, ABCI8, ABF1, ABI2, ABO5, ACA8, ACBP5, ACD32.1, ACHT2, ACP3, ACR1, ACR12, ACR5, ADF5, ADL6, ADS2, ADT4, AGD5, AGL102,
AGL20, AGL36, AGL6, AGL80, AGL93, AGP31, AIB, AIF1, AILP1, AK-HSDH II, ALDH10A9, ALDH12A1, ALN, ALY1, AMSH1, AMT1;2, AMT2, ANAC026, AOP1, AOS, APRL4, APRL6, APRR2, ARA-2, ARF17,
ARI7, ARI9, ARV2, ASAT1, ASG1, ASG8, ASL15, ASY1, AT1G01390, AT1G01471, AT1G01490, AT1G02290, AT1G02300, AT1G02760, AT1G04570, AT1G05250, AT1G05291, AT1G05550, AT1G06470, AT1G07040, AT1G07135, AT1G08032, AT1G08035, AT1G09010, AT1G09680,
AT1G09920, AT1G10280, AT1G10690, AT1G11145, AT1G11170, AT1G11210, AT1G11925, AT1G11950, AT1G12030, AT1G12080, AT1G12660, AT1G12663, AT1G13190, AT1G13360, AT1G13390, AT1G13609, AT1G13720, AT1G13930, AT1G14940, AT1G15060, AT1G15590, AT1G16840, AT1G17150, AT1G17410, AT1G17540,
AT1G17545, AT1G17665, AT1G17940, AT1G19160, AT1G19170, AT1G19370, AT1G19400, AT1G19900, AT1G20030, AT1G20070, AT1G20640, AT1G20920, AT1G21010, AT1G21670, AT1G21680, AT1G21695, AT1G21810, AT1G21830, AT1G21835, AT1G22180, AT1G22250, AT1G22670, AT1G22767, AT1G23037, AT1G23724,
AT1G24220, AT1G24250, AT1G25240, AT1G25422, AT1G26130, AT1G26590, AT1G26797, AT1G26920, AT1G27240, AT1G27530, AT1G27540, AT1G28060, AT1G28140, AT1G28305, AT1G29110, AT1G29357, AT1G30280, AT1G30350, AT1G30740, AT1G31040, AT1G31090, AT1G31270, AT1G31530, AT1G31772, AT1G31990,
AT1G32020, AT1G32030, AT1G32090, AT1G32860, AT1G32928, AT1G33320, AT1G33940, AT1G34042, AT1G34280, AT1G34844, AT1G35035, AT1G35040, AT1G35150, AT1G35510, AT1G36060, AT1G36320, AT1G36350, AT1G42525, AT1G42960, AT1G42980, AT1G44050, AT1G44080, AT1G44094, AT1G44835, AT1G44890,
AT1G45160, AT1G45163, AT1G45165, AT1G47300, AT1G47410, AT1G47540, AT1G47810, AT1G47940, AT1G48330, AT1G48490, AT1G48560, AT1G48820, AT1G49220, AT1G49460, AT1G49560, AT1G49580, AT1G49900, AT1G50410, AT1G51350, AT1G51610, AT1G51900, AT1G52140, AT1G52200, AT1G52490, AT1G52857,
AT1G52860, AT1G52870, AT1G53039, AT1G53050, AT1G53100, AT1G53110, AT1G53250, AT1G53265, AT1G53282, AT1G53400, AT1G53420, AT1G53460, AT1G54095, AT1G54217, AT1G54320, AT1G54410, AT1G54420, AT1G54520, AT1G54640, AT1G54740, AT1G55000, AT1G55207, AT1G55950, AT1G56030, AT1G56300,
AT1G56385, AT1G56418, AT1G56610, AT1G56612, AT1G57710, AT1G59790, AT1G59833, AT1G59835, AT1G60000, AT1G60410, AT1G60580, AT1G60590, AT1G60890, AT1G61060, AT1G61095, AT1G61097, AT1G61160, AT1G61260, AT1G61670, AT1G62070, AT1G62240, AT1G62310, AT1G62610, AT1G62950, AT1G63105,
AT1G64420, AT1G64430, AT1G64470, AT1G64710, AT1G65200, AT1G65352, AT1G65481, AT1G65483, AT1G66060, AT1G66235, AT1G66310, AT1G66320, AT1G66460, AT1G66620, AT1G67325, AT1G67330, AT1G67390, AT1G68390, AT1G68490, AT1G68500, AT1G68552, AT1G68568, AT1G68660, AT1G68820, AT1G69250,
AT1G69360, AT1G69572, AT1G69650, AT1G69818, AT1G69825, AT1G70020, AT1G70110, AT1G70120, AT1G70640, AT1G70650, AT1G70780, AT1G70782, AT1G71000, AT1G71140, AT1G71450, AT1G71460, AT1G71480, AT1G72080, AT1G72090, AT1G73210, AT1G73390, AT1G73940, AT1G74490, AT1G74929, AT1G74940,
AT1G75140, AT1G75180, AT1G75190, AT1G75640, AT1G75650, AT1G75710, AT1G75800, AT1G76210, AT1G76350, AT1G76590, AT1G77145, AT1G77220, AT1G77660, AT1G77700, AT1G78500, AT1G80850, AT2G01023, AT2G01250, AT2G01300, AT2G01330, AT2G01818, AT2G01913, AT2G02490, AT2G02515, AT2G02590,
AT2G02870, AT2G02880, AT2G03230, AT2G03380, AT2G03930, AT2G04100, AT2G04360, AT2G04500, AT2G04520, AT2G04750, AT2G04860, AT2G04870, AT2G04925, AT2G05350, AT2G06090, AT2G07020, AT2G07760, AT2G10537, AT2G11522, AT2G11891, AT2G12400, AT2G12475, AT2G12935, AT2G13510, AT2G14835,
AT2G15010, AT2G15260, AT2G15440, AT2G15950, AT2G15960, AT2G16005, AT2G16225, AT2G16365, AT2G16460, AT2G16490, AT2G16505, AT2G16620, AT2G17785, AT2G17860, AT2G17880, AT2G18220, AT2G18590, AT2G18610, AT2G18620, AT2G18670, AT2G19146, AT2G19320, AT2G19582, AT2G19980, AT2G20350,
AT2G21120, AT2G21130, AT2G21235, AT2G21340, AT2G21580, AT2G21930, AT2G22030, AT2G22145, AT2G22720, AT2G22730, AT2G22942, AT2G23067, AT2G23093, AT2G23348, AT2G23672, AT2G23910, AT2G23970, AT2G24240, AT2G24860, AT2G24870, AT2G25185, AT2G25450, AT2G25730, AT2G26030, AT2G26360,
AT2G26370, AT2G26800, AT2G26940, AT2G27180, AT2G27200, AT2G27260, AT2G27500, AT2G27535, AT2G27780, AT2G27950, AT2G28510, AT2G29060, AT2G29800, AT2G30220, AT2G30660, AT2G30720, AT2G31140, AT2G31370, AT2G32280, AT2G32360, AT2G32520, AT2G33160, AT2G33280, AT2G33620, AT2G33830,
AT2G34030, AT2G34700, AT2G34890, AT2G35155, AT2G35250, AT2G35260, AT2G36110, AT2G36220, AT2G36325, AT2G36410, AT2G36630, AT2G36695, AT2G36950, AT2G37200, AT2G37220, AT2G37478, AT2G37480, AT2G38390, AT2G38510, AT2G39920, AT2G39980, AT2G40081, AT2G40130, AT2G40240, AT2G40350,
AT2G40480, AT2G40745, AT2G41170, AT2G41415, AT2G41670, AT2G41705, AT2G41930, AT2G42460, AT2G42660, AT2G42835, AT2G42990, AT2G43445, AT2G44175, AT2G44250, AT2G44290, AT2G45020, AT2G45850, AT2G45990, AT2G46060, AT2G46230, AT2G46493, AT2G46540, AT2G46560, AT2G46580, AT2G47870,
AT3G01230, AT3G01850, AT3G01860, AT3G01960, AT3G02250, AT3G02290, AT3G03272, AT3G03440, AT3G03852, AT3G04010, AT3G04020, AT3G04540, AT3G04545, AT3G04550, AT3G04732, AT3G05193, AT3G05440, AT3G05470, AT3G05932, AT3G05937, AT3G06000, AT3G06660, AT3G07830, AT3G08610, AT3G08620,
AT3G08870, AT3G08880, AT3G10030, AT3G10035, AT3G10770, AT3G10780, AT3G11130, AT3G11590, AT3G11690, AT3G12830, AT3G12915, AT3G13120, AT3G13370, AT3G13610, AT3G14030, AT3G14320, AT3G14820, AT3G15440, AT3G15450, AT3G15720, AT3G15740, AT3G15750, AT3G15900, AT3G16180, AT3G16432,
AT3G16560, AT3G17225, AT3G17261, AT3G18580, AT3G18840, AT3G19320, AT3G19330, AT3G19360, AT3G20015, AT3G20450, AT3G20590, AT3G20640, AT3G21140, AT3G21450, AT3G21490, AT3G21910, AT3G22230, AT3G22345, AT3G22421, AT3G22710, AT3G22850, AT3G23060, AT3G23170, AT3G23605, AT3G23910,
AT3G24510, AT3G24513, AT3G24535, AT3G24870, AT3G25270, AT3G25280, AT3G25410, AT3G26880, AT3G26910, AT3G27090, AT3G27210, AT3G27320, AT3G27425, AT3G27880, AT3G28020, AT3G28120, AT3G28310, AT3G28640, AT3G28680, AT3G28710, AT3G28715, AT3G28880, AT3G28940, AT3G29000, AT3G29152,
AT3G29300, AT3G29635, AT3G30456, AT3G30778, AT3G30845, AT3G41761, AT3G42970, AT3G43240, AT3G43670, AT3G43710, AT3G43740, AT3G43750, AT3G43833, AT3G44100, AT3G44280, AT3G44450, AT3G44610, AT3G44710, AT3G45210, AT3G45242, AT3G45620, AT3G45670, AT3G46390, AT3G46400, AT3G46630,
AT3G47010, AT3G47020, AT3G47160, AT3G47800, AT3G47920, AT3G48640, AT3G48745, AT3G49070, AT3G49520, AT3G49550, AT3G49710, AT3G49770, AT3G50040, AT3G50120, AT3G50123, AT3G50210, AT3G50764, AT3G50940, AT3G51090, AT3G51400, AT3G52800, AT3G53250, AT3G53680, AT3G53990, AT3G54750,
AT3G55060, AT3G55070, AT3G55573, AT3G55580, AT3G55795, AT3G56880, AT3G57160, AT3G57440, AT3G57770, AT3G58080, AT3G58300, AT3G58390, AT3G59340, AT3G59350, AT3G59480, AT3G60380, AT3G60961, AT3G62010, AT3G62160, AT3G62320, AT3G62350, AT3G62540, AT3G62550, AT3G62940, AT3G63006,
AT4G00893, AT4G00895, AT4G01090, AT4G01240, AT4G01575, AT4G02750, AT4G02910, AT4G03150, AT4G03410, AT4G03565, AT4G03600, AT4G03610, AT4G03740, AT4G04190, AT4G04775, AT4G04957, AT4G05060, AT4G05150, AT4G05220, AT4G05230, AT4G05460, AT4G07675, AT4G08028, AT4G08310, AT4G08530,
AT4G08850, AT4G08874, AT4G08875, AT4G09150, AT4G09462, AT4G10080, AT4G10160, AT4G10500, AT4G10620, AT4G10695, AT4G10820, AT4G11000, AT4G11190, AT4G11270, AT4G11930, AT4G11970, AT4G11985, AT4G12070, AT4G12140, AT4G12290, AT4G12382, AT4G12750, AT4G12760, AT4G12825, AT4G12980,
AT4G13000, AT4G13010, AT4G13040, AT4G13060, AT4G13100, AT4G13360, AT4G13490, AT4G13580, AT4G13790, AT4G14020, AT4G14103, AT4G14160, AT4G14260, AT4G14270, AT4G14780, AT4G14810, AT4G14815, AT4G15080, AT4G15720, AT4G16240, AT4G16563, AT4G16680, AT4G17486, AT4G17900, AT4G18230,
AT4G18422, AT4G18520, AT4G18660, AT4G18850, AT4G19430, AT4G19480, AT4G19500, AT4G19550, AT4G19740, AT4G20310, AT4G20362, AT4G20830, AT4G21216, AT4G21366, AT4G21660, AT4G22060, AT4G22235, AT4G22592, AT4G22770, AT4G22870, AT4G23040, AT4G23110, AT4G23520, AT4G24420, AT4G24644,
AT4G24973, AT4G24975, AT4G25225, AT4G26030, AT4G26225, AT4G26230, AT4G26385, AT4G26390, AT4G26485, AT4G26670, AT4G26820, AT4G26910, AT4G27652, AT4G27657, AT4G28180, AT4G28181, AT4G28770, AT4G28775, AT4G28815, AT4G28920, AT4G28930, AT4G29440, AT4G29700, AT4G29950, AT4G29990,
AT4G30030, AT4G30670, AT4G30680, AT4G30690, AT4G31130, AT4G31270, AT4G31290, AT4G31620, AT4G31895, AT4G32060, AT4G32190, AT4G32800, AT4G33467, AT4G33480, AT4G33920, AT4G33930, AT4G33940, AT4G33980, AT4G34170, AT4G34330, AT4G34920, AT4G35840, AT4G36460, AT4G36500, AT4G36770,
AT4G39820, AT4G39830, AT5G01140, AT5G01225, AT5G02000, AT5G02580, AT5G03020, AT5G03030, AT5G03640, AT5G03660, AT5G03920, AT5G03930, AT5G03970, AT5G04020, AT5G04347, AT5G04550, AT5G04750, AT5G05060, AT5G05070, AT5G06830, AT5G07670, AT5G07940, AT5G08240, AT5G09445, AT5G09630,
AT5G10060, AT5G10625, AT5G10750, AT5G11325, AT5G11930, AT5G12270, AT5G12900, AT5G12960, AT5G13590, AT5G13600, AT5G13920, AT5G13950, AT5G14360, AT5G14370, AT5G14730, AT5G14970, AT5G15190, AT5G15750, AT5G15780, AT5G15980, AT5G16453, AT5G16610, AT5G17340, AT5G17460, AT5G17500,
AT5G17840, AT5G18525, AT5G18540, AT5G18750, AT5G18990, AT5G19810, AT5G22140, AT5G22150, AT5G22270, AT5G22520, AT5G22780, AT5G22890, AT5G22990, AT5G23035, AT5G23240, AT5G23550, AT5G23575, AT5G23850, AT5G24370, AT5G24390, AT5G25270, AT5G25280, AT5G25400, AT5G25410, AT5G25550,
AT5G26250, AT5G26262, AT5G26290, AT5G26610, AT5G26630, AT5G26670, AT5G27330, AT5G27340, AT5G27970, AT5G28150, AT5G30495, AT5G33421, AT5G35560, AT5G35698, AT5G35910, AT5G36240, AT5G36260, AT5G37150, AT5G37360, AT5G37475, AT5G37890, AT5G38100, AT5G38212, AT5G38270, AT5G38350,
AT5G38510, AT5G38520, AT5G38550, AT5G38750, AT5G38960, AT5G39120, AT5G39240, AT5G39250, AT5G39560, AT5G39570, AT5G39840, AT5G39910, AT5G40180, AT5G40270, AT5G40275, AT5G40316, AT5G40470, AT5G41130, AT5G41320, AT5G41630, AT5G41690, AT5G41830, AT5G41992, AT5G42000, AT5G42203,
AT5G42223, AT5G42310, AT5G42370, AT5G42420, AT5G42510, AT5G42840, AT5G43260, AT5G43550, AT5G43830, AT5G43920, AT5G44150, AT5G44260, AT5G44450, AT5G44572, AT5G44585, AT5G44830, AT5G44910, AT5G44950, AT5G45450, AT5G46040, AT5G46060, AT5G46130, AT5G46260, AT5G46550, AT5G46560,
AT5G46720, AT5G46950, AT5G47430, AT5G47435, AT5G48270, AT5G48320, AT5G48420, AT5G48590, AT5G48595, AT5G48900, AT5G49015, AT5G49120, AT5G49334, AT5G49380, AT5G49420, AT5G50360, AT5G50361, AT5G50450, AT5G50940, AT5G51390, AT5G51470, AT5G51570, AT5G51790, AT5G52020, AT5G52330,
AT5G52690, AT5G52840, AT5G52940, AT5G53045, AT5G53140, AT5G53480, AT5G53940, AT5G54320, AT5G54930, AT5G54970, AT5G55400, AT5G55410, AT5G55560, AT5G55750, AT5G55856, AT5G56060, AT5G56200, AT5G56430, AT5G57010, AT5G57150, AT5G57345, AT5G57640, AT5G58370, AT5G58800, AT5G58830,
AT5G59100, AT5G59490, AT5G59500, AT5G59950, AT5G60553, AT5G61590, AT5G61620, AT5G61910, AT5G61920, AT5G62360, AT5G62830, AT5G62865, AT5G62910, AT5G63070, AT5G63190, AT5G63230, AT5G63340, AT5G63490, AT5G63500, AT5G63940, AT5G63990, AT5G64030, AT5G64395, AT5G64400, AT5G65040,
AT5G65166, AT5G65207, AT5G65300, AT5G65305, AT5G65500, AT5G66053, AT5G66530, AT5G66535, AT5G66580, AT5G66675, AT5G66710, AT5G67340, ATG8B, ATG8D, ATHAL3B, ATI2, ATL6, ATOBGM, ATOZI1, ATPI4K ALPHA, ATPMEPCRC, AUF2, AXR1, AZG2, BAG6,
BBX13, BBX29, BBX8, BET9, BETA-TIP, BG3, BGAL15, BGAL4, BGAL7, BGL2, bHLH121, BIP1, BLH4, BLH7, BNQ2, BON3, BOP2, BOR1, BPC2, BPM6, BPS1, BRL3, BSK2, BUB3.2, CAB1,
CAM7, Cand3, CASP1, CBF1, CBF2, CBL9, CBP20, CCB4, CCR1, CDC6, CDS1, CEL3, CHL, CHUP1, CIA2, CID5, CID6, CID9, CIPK1, CIPK20, CIPK21, CIPK7, CKX2, CLE20, CM3,
CML43, CNX2, COBL10, COL9, COPT2, COPT3, COR15B, COR27, COR413-PM1, CP29, CPK30, CPK4, CPL1, CPN60B, CPSRP54, cPT1, CPZ, CRCK2, CRF10, CRF2, CRF3, CRK18, CRK19, CRR7, CRY2,
CSLC12, CSLG3, CSTF64, CSTF77, CXXS1, CYC3B, CYCA3;1, CYCH;1, CYCJ18, CYCT1;2, CYP705A25, CYP706A6, CYP707A1, CYP718, CYP71B11, CYP71B22, CYP71B25, CYP71B35, CYP71B5, CYP722A1, CYP724A1, CYP72A10, CYP72A14, CYP79B3, CYP81D5,
CYP89A6, CYP94D2, CYP96A10, D27, DA1, DAG2, DD46, DFL2, DG1, DIC3, DIN10, DML3, DND1, DOF4.3, DOF4.7, DREB2B, DTX35, DWA1, ECIP1, ECT4, EGY1, EHD2, EIF3B-2, EIR1, ELF4,
ELF5, ELP1, EMB2016, emb2386, emb2746, EMB2777, EMB2786, EMB2816, EMB3111, EME1B, ENODL5, EPR1, ERA1, ERD3, ERF38, ERMO2, ETR2, EXL5, EXLB1, EXO70A2, EXO70E1, EXO70E2, FAR1, FBD1, FIP1,
FKF1, FPF1, FRA8, FRK1, FT1, FTRA1, FTRA2, FUC95A, FUT3, FYD, FZR2, GA2, GA20OX5, GASA5, GATA20, GATA29, GATA5, GATL7, GC1, GDU3, GDU5, GF14 PHI, GGPS1, GI, GID1C,
GLL22, GLP4, GLYI8, GPT2, GPX2, GPX6, GR-RBP2, GRF1, GRF13, GRF5, GRIK1, GRP14, GRP7, GSL05, GSTF9, GTC2, GTR1, HA1, HAF01, HCC1, HCF243, HDA2, HDG11, HDG8, HHP4,
HIPP21, HMGB3, HMGB4, HMT-1, HRS1, HSC70-1, HSFA6B, HSFA8, HTR12, HVA22A, HVA22E, HXK3, HYL1, IAA1, IAA16, IAA5, IAMT1, ICME-LIKE2, IDD5, IDH1, IGPD, INT2, INV-E, IPT4, iqd15,
IQD28, J8, JAL34, JMJD5, KCS8, KNAT5, KUP9, LAC12, LAC6, LARP6c, LBD32, LBD35, LCR19, LCR42, LCR43, LCR46, LCR48, LCR5, LCR52, LCR56, LCR6, LCR69, LCR73, LCR75, LCR84,
LEA14, LEA3, LECRKA4.2, LEJ1, LETM1, LHB1B1, LHCA4, Lhca5, LHCB4.3, LHT2, LINC2, LKP2, LOH2, LPP2, LSM1A, LSM3B, LSM8, LUL3, LYK3, LZF1, MAG2, MAKR6, MAM1, MAN5, MAP1C,
MEE14, MEE62, MET1, MIF2, MIF3, MIR159b, MIR167d, MIR169i, MIR169j, MIR172b, MIR319c, MIR397b, MIR414, MIR416, MIR777, MIR780, MIR857, MIRO1, MKK10, ML1, ML4, ML5, MLP329, mMDH1, MMH-1,
MMT, MPK1, MPK7, MSRB5, MSRB7, MT1C, MT2A, MTM2, MTO1, MTO2, MYB105, MYB110, MYB118, MYB119, MYB59, MYB64, MYB65, MYB66, MYB68, MYBL2, NAC019, NAC046, NAC099, NAC3, NAGS2,
NAPRT1, NBR1, NEK1, NF-YC7, NG1, NHL3, NHL8, NIC3, NIG, NIMIN1, NIT3, NLP7, nPAP, NPQ1, NRPD2B, NRT2:1, NTL8, NUB1, OPT9, OTLD1, OTP51, OTP84, OZF2, P5CS1, PANK2,
PAP7, PBL1, PCL1, PCN, PCR1, PCS2, PD1, PDC2, PDF2.1, PDIL5-3, PECT1, PEL1, PEN3, PER4, PFK6, PFK7, PGM, PHE1, PHS1, PHT1;2, PHT1;8, PIN1AT, PIP1;4, PIP5K9, PKp3,
PKR2, PKT3, PLA2-BETA, PLA2A, PLPB, PMR6, PORB, PP2-A12, PP2-A4, PP2-B1, PP2A-1, PRH75, PRMT11, PRR5, PRR9, Prx37, PSS1, PTAC17, PUM11, PUM17, PUP11, PUX1, PUX4, PWD, QUA3,
QUL2, RAB7A, RABG3d, RAC2, RALFL29, RALFL8, RAN1, RAP2.2, RAV2, RbcX1, RBL2, RBP47B, RCE1, RCI2A, RCI3, RD19, RD22, REV, RGP1, RGXT3, RHA1A, RHB1A, RIN2, RIP1, RKF1,
RL6, RLP54, ROT3, RPA70D, RR24, RS40, RSH3, RTFL2, RTFL21, RTV1, RVE1, RVE2, SAG20, SAMC1, SAP7, SBE2.1, SBPASE, SBT4.13, scpl18, SCPL19, scpl21, scpl29, SCPL34, SCPL45, scpl48,
SCRL5, SCRL6, SEC3A, SEH1H, SEX1, SGT1B, SHA1, SHI, SHM6, SHP1, SK1, SK15, sks18, sks5, SLAH4, SLD1, SMAP2, SMO2-1, SNC1, SnRK1.3, SOB5, SOL1, SPS1F, SPX1, SQE2,
SRP3, SRT1, SS4, STP14, SUC2, SULTR2;1, SUMM2, SUP, SUS4, SUV2, SUVH2, SUVH4, SUVH5, SUVH7, SUVH9, SVR7, SWN, SYP21, SYP31, TADA, TAG1, TBL14, TBL41, TCP17, TCP2,
TDR1, TFIIB, TGA10, TKPR2, TLP7, TMK1, TMT1, TMT2, TOC1, TOM2A, TPPG, TPR13, TPR8, TPS03, TPS10, TPS21, TPS3, TS1, TT4, TTN5, TUB9, UBC25, UBC3, UBC8, UBP20,
UBQ13, UGT73C1, UGT75B2, UGT78D3, UGT80B1, UGT84A3, UMAMIT43-psi, UNE4, UPP, UTR1, UTR6, UVR8, VAMP713, VATG3, VFB1, VGD1, VGDH1, VGT1, VIN3, VIP5, VLN4, VPS54, WCRKC1, WIP3, WLIM1,
WNK8, WNK9, WRKY31, WRKY39, WRKY42, WRKY61, WRKY68, WRKY7, XBAT35, XRN3, XTH28, YAK1, YUC10, YUC6, ZAP1, ZIP10
